Disease: Rhabdomyolysis, Cerivastatin-Induced
Species: Homo sapiens
Database: Rat Genome Database disease ontology annotations
Identifier: DOID:9002235
Parent terms: is a Rhabdomyolysis
Evidence codes: IAGP association of genotype and phenotype

Genes annotated directly (1):
- CYP2C8 (cytochrome P450 family 2 subfamily C member 8): IAGP from ClinVar; IAGP from OMIM; IAGP from ClinVar PMID:25741868
